Organism: Xenopus tropicalis
Source: Alliance of Genome Resources disease annotations
Evidence codes: IEA electronic annotation

Associated genes (1):
- trpm1 (transient receptor potential cation channel subfamily M member 1): implicated via orthology, IEA based on TRPM1 (Hsa), Trpm1 (Mmu)

Disease: congenital stationary night blindness 1C
A congenital stationary night blindness characterized by autosomal recessive that has material basis in homozygous or compound heterozygous mutation in the TRPM1 gene on chromosome 15q13-q14.
Identifier: DOID:0110867
Synonyms: congenital stationary night blindness 1C autosomal recessive; congenital stationary night blindness, type 1C; CSNB1C; CSNB, complete, autosomal recessive; TRPM1-related condition; TRPM1-RELATED DISORDERS
Parent terms: is a congenital stationary night blindness; is a autosomal recessive disease
